Organism: Homo sapiens
Source: DisGeNET, all sources
Class: Neoplastic Process

Score below 0.1, mostly text-mined (12):
- KIT (KIT proto-oncogene, receptor tyrosine kinase)
- PDGFRA (platelet derived growth factor receptor alpha)
- ACTB (actin beta)
- CD34 (CD34 molecule)
- DES (desmin)
- PRKCA (protein kinase C alpha)
- PRKCB (protein kinase C beta)
- S100A1 (S100 calcium binding protein A1)
- S100B (S100 calcium binding protein B)
- VIM (vimentin)
- ANO1 (anoctamin 1)
- PRRT2 (proline rich transmembrane protein 2)

Disease: Extragastrointestinal Gastrointestinal Stromal Tumor
UMLS: C1333500
